GO term: apolipoprotein A-I receptor binding
Species: Mus musculus
Database: Gene Ontology annotations
Description: Binding to an apolipoprotein A-I receptor.
Identifier: GO:0034191
Parent terms: is a apolipoprotein receptor binding
Aspect: molecular function
Evidence codes: IBA biological aspect of ancestor; IEA electronic annotation; ISO sequence orthology

Genes annotated directly (4):
- Abca12 (ATP-binding cassette, sub-family A member 12): enables, IBA; IEA; ISO
- Cdc42 (cell division cycle 42): enables, IEA; ISO
- Nr1h2 (nuclear receptor subfamily 1, group H, member 2): enables, ISO
- Apoa1 (apolipoprotein A-I): enables, IEA; ISO
